Organism: Canis lupus familiaris
Source: Gene Ontology annotations
Aspect: biological process
Evidence codes: IEA electronic annotation

Genes annotated directly: involved in, IEA (12):
ZNHIT6, IFIH1, SNUPN, CD247, BLM, MCU, HSCB, CLDN1, WDCP, STOML2, HSF4, SLC31A1

Further genes annotated to more specific terms (160):
A0A8I3NFJ8, ACACA, ACACB, ACOT13, ALAD, ALDH1A3, ALDH9A1, ALOX5AP, APPL2, AQP10, AQP11, AQP2, ATL1, ATL2, B2M, BASP1, BCL10, BEND3, C9, CALHM1, CALHM3, CARD11, CARD9, CD74, CDADC1,
CEP57, CHMP2A, COMP, CPSF7, CRTC1, CRTC2, CRTC3, CUTC, ECT2, EHD1, EHD3, EHD4, EVL, FIGNL1, FKRP, G3BP2, GLRA3, GLS, GNMT, GRIA3, GRIN1, GRIN2B, GSDMD, HCN1, HSD17B10,
HSD17B8, ICAM5, IKZF4, JMJD6, KCNA1, KCNA10, KCNA2, KCNA3, KCNA4, KCNA5, KCNA6, KCNA7, KCNB1, KCNB2, KCNC1, KCNC2, KCNC3, KCNC4, KCND1, KCND2, KCND3, KCNF1, KCNG1, KCNG3, KCNG4,
KCNJ2, KCNMA1, KCNS1, KCNS2, KCNS3, KCNV1, KCNV2, KCTD1, KCTD10, KCTD11, KCTD12, KCTD13, KCTD15, KCTD16, KCTD17, KCTD18, KCTD19, KCTD2, KCTD21, KCTD3, KCTD4, KCTD5, KCTD6, KCTD8, KCTD9,
KRT1, KRT10, LETM1, LRRC8A, LRRC8D, MAT2A, MCOLN1, MICU1, MIF, MOSPD2, NACC2, NLRP1, NLRP6, NME1, OXA1L, PKD2, PKD2L1, PNPT1, POLQ, PRF1, PRND, PRNP, PRPS2, PXDN, PYCARD,
RNF112, RRM1, RS1, SAMHD1, SCARA5, SHKBP1, SHMT1, SHMT2, SIGMAR1, SLC1A5, SNCA, SOD2, SPAST, STK3, STK4, TDO2, TIFA, TK1, TMEM120B, TNFAIP1, TP53, TP53BP1, TP63, TP73, TRPA1,
TRPM1, TRPM2, TRPM3, TRPM6, TRPM7, TRPV1, TWNK, USP16, VASP, ZNF777

GO term: protein complex oligomerization
The process of creating protein oligomers, compounds composed of a small number, usually between three and ten, of component monomers; protein oligomers may be composed of different or identical monomers. Oligomers may be formed by the polymerization of a number of monomers or the depolymerization of a large protein polymer.
Identifier: GO:0051259
Synonyms: protein oligomer assembly; protein oligomer formation; protein oligomerization
Parent terms: is a protein-containing complex assembly
Child terms with annotated genes: protein hexamerization (9); protein homooligomerization (131); protein tetramerization (56); protein heterooligomerization (14); protein trimerization (9)
